5-Hydroxyindoleacetic acid
Homo sapiens, Harmonizome dataset MW Enzyme Metabolite Associations

Link: https://www.kegg.jp/entry/C05635
Set type: metabolite
Association: protein-metabolite associations from low-throughput or high-throughput metabolomics studies
Measurement: association by data aggregation

Genes (7):
ALDH1B1, ALDH2, ALDH3A2, ALDH7A1, ALDH9A1, AOX1, ASMT
